Organism: Bos taurus
Source: Gene Ontology annotations
Aspect: molecular function
Evidence codes: IEA electronic annotation; ISS sequence or structural similarity

Genes annotated directly (1):
- MOCS3 (molybdenum cofactor synthesis 3): enables, IEA; ISS

GO term: molybdopterin-synthase sulfurtransferase activity
Catalysis of the reaction: [Molybdopterin-synthase sulfur-carrier protein]-Gly-Gly-AMP + [cysteine desulfurase]-S-sulfanyl-L-cysteine = AMP [molybdopterin-synthase sulfur-carrier protein]-Gly-NH-CH(2)-C(O)SH + cysteine desulfurase.
Identifier: GO:0061604
Parent terms: is a sulfurtransferase activity
